# CCNC

Organism: Homo sapiens
Source: miEAA, miRTarBase mature

microRNAs (2):
hsa-let-7c-5p, hsa-miR-148b-3p
